A630001G21Rik
Mus musculus, miEAA, miRTarBase mature

microRNAs (19):
mmu-miR-466c-3p, mmu-miR-466a-3p, mmu-miR-466d-3p, mmu-miR-466i-3p, mmu-miR-466b-3p, mmu-miR-329-3p, mmu-miR-466e-3p, mmu-miR-1b-5p, mmu-miR-467g, mmu-miR-467f, mmu-miR-669f-3p, mmu-miR-362-3p, mmu-miR-466f-3p, mmu-miR-466o-3p, mmu-miR-466n-3p, mmu-miR-466p-3p, mmu-miR-297b-3p, mmu-miR-466m-3p, mmu-miR-669m-3p
